Organism: Xenopus laevis
Source: Gene Ontology annotations
Aspect: cellular component
Evidence codes: IEA electronic annotation

Genes annotated directly: part of, IEA (6):
cdk5r1.L, cdk5r1.S, cdk5r1l.L, cdk5r1l.S, cdk5r2.L, cdk5r2.S

GO term: protein kinase 5 complex
A protein complex that has protein serine/threonine kinase activity; in mammals composed of catalytic subunit CDK5 and regulatory subunits CDK5R1 or CDK5R2. Contrary to its gene symbol, CDK5 is not cyclin-dependent.
Identifier: GO:0016533
Parent terms: is a serine/threonine protein kinase complex
